# cardiofaciocutaneous syndrome

Organism: Xenopus tropicalis
Source: Alliance of Genome Resources disease annotations
Evidence codes: IEA electronic annotation

A RASopathy characterized by unusually sparse, brittle, curly hair, macrocephaly, a prominent forehead and bi-temporal narrowing, intellectual disability, failure to thrive, congenital heart defects, short stature and skin abnormalities, and has material basis in mutation in the BRAF, MAP2K1, MAP2kK2 and KRAS genes.

Associated genes (3):
- map2k1 (mitogen-activated protein kinase kinase 1): implicated via orthology, IEA based on Map2k1 (Mmu)
- braf (B-Raf proto-oncogene, serine/threonine kinase): implicated via orthology, IEA based on BRAF (Hsa), Braf (Mmu)
- kras (KRAS proto-oncogene, GTPase): implicated via orthology, IEA based on KRAS (Hsa)

Identifier: DOID:0060233
Synonyms: cardio-facial-cutaneous syndrome; cardio-facio-cutaneous syndrome; CFCS; CFC syndrome
Parent terms: is a monogenic disease; is a RASopathy; is a congenital heart disease; is a ectodermal dysplasia; is a Failure to Thrive; is a Facies
Child terms with annotated genes: cardiofaciocutaneous syndrome 1 (1); cardiofaciocutaneous syndrome 2 (1); cardiofaciocutaneous syndrome 3 (1)
